Organism: Homo sapiens
Source: Harmonizome dataset PFOCR Pathway Figure Associations 2024
Set type: pathway
Association: protein-pathway associations extracted from figures in published literature
Measurement: association by literature curation

Genes (7):
IRF3, MAVS, TLR3, IRF7, TES, TBK1, STAU1

Gene list: PMC10307880__F2
Viral-mimicry response induced by DNMTis (Pathway Figure Optical Character Recognition, )
Study: PMC10307880
Link: https://pfocr.wikipathways.org/figures/PMC10307880__F2.html
